Organism: Homo sapiens
Source: Rat Genome Database disease ontology annotations
Evidence codes: IAGP association of genotype and phenotype

Genes annotated directly (1):
- KCNA4 (potassium voltage-gated channel subfamily A member 4): IAGP from OMIM; IAGP from ClinVar PMID:25741868

Disease: Microcephaly, Cataracts, Impaired Intellectual Development, and Dystonia with Abnormal Striatum
Identifier: DOID:9003021
Synonyms: MCIDDS
Parent terms: is a microcephaly; is a dystonia; is a cataract; is a Developmental Disabilities
